Organism: Rattus norvegicus
Source: PathWhiz, Enrichment Map gene sets
Note: members projected from human orthologs

Genes (6):
- Chrm1 (cholinergic receptor, muscarinic 1)
- Plcb1 (phospholipase C beta 1)
- Gnaq (G protein subunit alpha q)
- Gnb1 (G protein subunit beta 1)
- Htr2c (5-hydroxytryptamine receptor 2C)
- Gngt1 (G protein subunit gamma transducin 1)

Pathway: G-Protein Signaling Through Tubby Proteins
Identifier: PW090863
